Kinase: PDGFRA (platelet derived growth factor receptor alpha)
Organism: Homo sapiens
Source: PTMsigDB
Category: kinase substrate sites from in vitro kinase-to-phosphosite screens

Substrates and sites (64):
- GADD45GIP1 (GADD45G interacting protein 1): Y166
- SUGT1 (SGT1 assembly cochaperone of MIS12 kinetochore complex): Y251
- IRS2 (insulin receptor substrate 2): Y742; Y919
- LDHA (lactate dehydrogenase A): Y10
- YBX1 (Y-box binding protein 1): Y158; Y162
- LGALS1 (galectin 1): Y105
- HSP90B1 (heat shock protein 90 beta family member 1): Y677
- TBCA (tubulin folding cofactor A): Y94
- ANXA5 (annexin A5): Y94
- TLN1 (talin 1): Y127
- PNP (purine nucleoside phosphorylase): Y249
- ARFGAP3 (ARF GTPase activating protein 3): Y388
- RPSA (ribosomal protein SA): Y156
- CCT4 (chaperonin containing TCP1 subunit 4): Y449
- MATR3 (matrin 3): Y250
- PPP1R2 (protein phosphatase 1 regulatory inhibitor subunit 2): Y148
- EIF3C (eukaryotic translation initiation factor 3 subunit C): Y884; Y148
- HMGB1 (high mobility group box 1): Y16
- NAXE (NAD(P)HX epimerase): Y152
- MYO1E (myosin IE): Y961
- RIPOR1 (RHO family interacting cell polarization regulator 1): Y360
- LRRFIP1 (LRR binding FLII interacting protein 1): Y541
- PDLIM1 (PDZ and LIM domain 1): Y321; Y306
- CAP1 (cyclase associated actin cytoskeleton regulatory protein 1): Y43
- CEP170 (centrosomal protein 170): Y532
- ROBO1 (roundabout guidance receptor 1): Y1014
- SRSF2 (serine and arginine rich splicing factor 2): Y3
- DCAF13 (DDB1 and CUL4 associated factor 13): Y401
- UPF1 (UPF1 RNA helicase and ATPase): Y1107
- PSMC1 (proteasome 26S subunit, ATPase 1): Y439
- ATXN2L (ataxin 2 like): Y264
- H2BC21 (H2B clustered histone 21): Y38
- MTPN (myotrophin): Y21
- BCLAF1 (BCL2 associated transcription factor 1): Y509
- SLC4A2 (solute carrier family 4 member 2): Y59
- SCRIB (scribble planar cell polarity protein): Y1360
- MCRIP1 (MAPK regulated corepressor interacting protein 1): Y41
- ARHGAP5 (Rho GTPase activating protein 5): Y1109
- CCT5 (chaperonin containing TCP1 subunit 5): Y274
- PSMD9 (proteasome 26S subunit, non-ATPase 9): Y41
- TJP1 (tight junction protein 1): Y1281; Y1111; Y1275
- PDLIM5 (PDZ and LIM domain 5): Y148
- ADD3 (adducin 3): Y389
- PDGFRA (platelet derived growth factor receptor alpha): Y849; Y988; Y993; Y762; Y613
- YTHDF2 (YTH N6-methyladenosine RNA binding protein F2): Y37
- LMNA (lamin A/C): Y45
- SAP30BP (SAP30 binding protein): Y149
- RPL27 (ribosomal protein L27): Y49
- PARD3 (par-3 family cell polarity regulator): Y1043
- CAST (calpastatin): Y701
- DBN1 (drebrin 1): Y163
- DSP (desmoplakin): Y56
- EML4 (EMAP like 4): Y226
- RPS16 (ribosomal protein S16): Y82
- CAPZB (capping actin protein of muscle Z-line subunit beta): Y232
- NUCLEOLIN (nucleolin multifunctional protein): Y462
- RFC2 (replication factor C subunit 2): Y34
- TRIP6 (thyroid hormone receptor interactor 6): Y123
- PPIA (peptidylprolyl isomerase A): Y79
- UPF3B (UPF3B regulator of nonsense mediated mRNA decay): Y117
- SNAP29 (synaptosome associated protein 29): Y44
- PABPC4 (poly(A) binding protein cytoplasmic 4): Y297
- CTTN (cortactin): Y289
- HNRNPU (heterogeneous nuclear ribonucleoprotein U): Y247; Y783
